Organism: Arabidopsis thaliana
Source: Plant Cistrome DAP-seq (O'Malley et al. 2016)
Assay: DAP-seq on native, methylated leaf genomic DNA
Peaks: 2274
Target rule: peak summit from 1,000 bp upstream to 200 bp downstream of the gene start

Genes with a peak near their start (778):
4CL8, AARE, ABCB1, ABCG19, ABCG5, ABCI21, ABR1, ACO1, ADK1, ADS2, AFH1, AGF1, AGL75, AGL98, AGO10, AGP18, AHG1, AHP5, AKRP, ALMT9, AMR1, AP4.3A, APTX, ARSK1, ASA2,
ASHR2, AT1G01230, AT1G01471, AT1G01810, AT1G01990, AT1G02305, AT1G03520, AT1G04200, AT1G04670, AT1G04684, AT1G04930, AT1G04945, AT1G05562, AT1G05860, AT1G06148, AT1G06640, AT1G08165, AT1G08870, AT1G08890, AT1G09176, AT1G09730, AT1G11640, AT1G11850, AT1G11930, AT1G14590,
AT1G14680, AT1G15825, AT1G15830, AT1G16520, AT1G16690, AT1G16800, AT1G19110, AT1G19310, AT1G19960, AT1G20132, AT1G20270, AT1G20280, AT1G21350, AT1G21680, AT1G21790, AT1G22720, AT1G22730, AT1G23300, AT1G23600, AT1G23830, AT1G24130, AT1G24577, AT1G25320, AT1G25400, AT1G26450,
AT1G26640, AT1G26650, AT1G27210, AT1G27990, AT1G28650, AT1G28685, AT1G29041, AT1G29270, AT1G29530, AT1G29540, AT1G29720, AT1G30800, AT1G31240, AT1G31720, AT1G32290, AT1G33170, AT1G33265, AT1G33600, AT1G36150, AT1G47497, AT1G48590, AT1G50270, AT1G50450, AT1G52860, AT1G53010,
AT1G54670, AT1G54890, AT1G55040, AT1G55365, AT1G55630, AT1G56080, AT1G56085, AT1G60230, AT1G60750, AT1G62010, AT1G62301, AT1G62330, AT1G62680, AT1G66235, AT1G68270, AT1G68568, AT1G69080, AT1G71530, AT1G71828, AT1G73020, AT1G73750, AT1G74370, AT1G75710, AT1G76020, AT1G77680,
AT1G77830, AT1G77840, AT1G77880, AT1G78040, AT1G78560, AT1G78850, AT1G80060, AT2G01023, AT2G01100, AT2G01422, AT2G01680, AT2G01720, AT2G01790, AT2G01970, AT2G03360, AT2G03565, AT2G04090, AT2G04280, AT2G04900, AT2G05590, AT2G05812, AT2G10602, AT2G11462, AT2G13440, AT2G13660,
AT2G14255, AT2G16750, AT2G16990, AT2G18190, AT2G19410, AT2G19630, AT2G20780, AT2G20784, AT2G21045, AT2G21130, AT2G21480, AT2G22890, AT2G22900, AT2G23118, AT2G24300, AT2G25130, AT2G25697, AT2G25760, AT2G26390, AT2G26690, AT2G28085, AT2G28130, AT2G29520, AT2G31940, AT2G33000,
AT2G33300, AT2G33550, AT2G33690, AT2G33780, AT2G34300, AT2G34910, AT2G36695, AT2G36970, AT2G37310, AT2G37320, AT2G38365, AT2G38870, AT2G39360, AT2G40116, AT2G40200, AT2G40233, AT2G40600, AT2G41231, AT2G41600, AT2G41610, AT2G42170, AT2G42320, AT2G43490, AT2G44060, AT2G44640,
AT2G45161, AT2G46120, AT2G46520, AT2G47610, AT2G47844, AT2G47850, AT3G01327, AT3G01430, AT3G01572, AT3G01850, AT3G01860, AT3G02640, AT3G02645, AT3G02790, AT3G02900, AT3G03270, AT3G03890, AT3G05725, AT3G07340, AT3G07470, AT3G07480, AT3G07830, AT3G07870, AT3G09310, AT3G09505,
AT3G09750, AT3G10330, AT3G10439, AT3G10440, AT3G10986, AT3G11591, AT3G13175, AT3G13335, AT3G13500, AT3G13840, AT3G14820, AT3G14870, AT3G14890, AT3G15240, AT3G15251, AT3G15395, AT3G15520, AT3G15548, AT3G17400, AT3G17720, AT3G17920, AT3G18282, AT3G18870, AT3G18880, AT3G19274,
AT3G19500, AT3G19630, AT3G20390, AT3G20966, AT3G21215, AT3G21781, AT3G21790, AT3G21900, AT3G24060, AT3G24068, AT3G24600, AT3G24840, AT3G25060, AT3G25210, AT3G25805, AT3G25990, AT3G26130, AT3G26930, AT3G26950, AT3G27025, AT3G28310, AT3G28321, AT3G28330, AT3G29240, AT3G29300,
AT3G30460, AT3G41761, AT3G42148, AT3G42150, AT3G44140, AT3G44798, AT3G44950, AT3G45965, AT3G46730, AT3G47800, AT3G47840, AT3G48460, AT3G48550, AT3G49230, AT3G50682, AT3G50790, AT3G51220, AT3G52072, AT3G52285, AT3G52561, AT3G52680, AT3G53170, AT3G53370, AT3G53600, AT3G54510,
AT3G55920, AT3G56740, AT3G57470, AT3G57540, AT3G57570, AT3G57780, AT3G59052, AT3G60410, AT3G60730, AT3G60805, AT3G60810, AT3G60897, AT3G60980, AT4G00525, AT4G00870, AT4G00872, AT4G01270, AT4G01400, AT4G01410, AT4G02420, AT4G03610, AT4G06744, AT4G07965, AT4G08555, AT4G09560,
AT4G09587, AT4G09649, AT4G10270, AT4G10390, AT4G11270, AT4G11911, AT4G12005, AT4G12650, AT4G13110, AT4G13130, AT4G13615, AT4G13840, AT4G13990, AT4G14290, AT4G14300, AT4G14320, AT4G14330, AT4G14530, AT4G15820, AT4G16970, AT4G16980, AT4G17453, AT4G17718, AT4G19410, AT4G20030,
AT4G20210, AT4G20220, AT4G20840, AT4G21740, AT4G21926, AT4G22290, AT4G22350, AT4G22360, AT4G22490, AT4G22580, AT4G23030, AT4G23420, AT4G24170, AT4G24231, AT4G27720, AT4G27790, AT4G27840, AT4G28405, AT4G28410, AT4G28990, AT4G29360, AT4G29390, AT4G29400, AT4G29640, AT4G30097,
AT4G30100, AT4G30780, AT4G31030, AT4G31441, AT4G31460, AT4G31470, AT4G31480, AT4G32390, AT4G34412, AT4G34415, AT4G34480, AT4G35720, AT4G35820, AT4G36010, AT4G36105, AT4G36268, AT4G36510, AT4G36945, AT4G38260, AT4G38401, AT4G38405, AT4G38410, AT4G38560, AT4G38810, AT4G39580,
AT4G39810, AT4G39838, AT4G39952, AT5G01170, AT5G01280, AT5G01290, AT5G01595, AT5G01790, AT5G01800, AT5G01970, AT5G02450, AT5G02615, AT5G02650, AT5G02870, AT5G02960, AT5G03030, AT5G03990, AT5G04160, AT5G05180, AT5G05550, AT5G05570, AT5G06440, AT5G06750, AT5G06755, AT5G06865,
AT5G08390, AT5G10340, AT5G11230, AT5G11720, AT5G11770, AT5G11850, AT5G11980, AT5G12100, AT5G14540, AT5G15581, AT5G15750, AT5G16210, AT5G17830, AT5G18590, AT5G18850, AT5G19440, AT5G20225, AT5G20580, AT5G23360, AT5G24340, AT5G35830, AT5G35870, AT5G35960, AT5G37170, AT5G37440,
AT5G37480, AT5G37550, AT5G38650, AT5G39090, AT5G39365, AT5G39370, AT5G39410, AT5G39940, AT5G40310, AT5G40540, AT5G41450, AT5G42210, AT5G43410, AT5G45910, AT5G45920, AT5G46600, AT5G46874, AT5G49110, AT5G49138, AT5G49280, AT5G53260, AT5G54165, AT5G54210, AT5G55220, AT5G55505,
AT5G55508, AT5G57100, AT5G57300, AT5G57310, AT5G58000, AT5G58020, AT5G58100, AT5G58450, AT5G59840, AT5G60680, AT5G60990, AT5G61290, AT5G61412, AT5G62200, AT5G62290, AT5G63410, AT5G63820, AT5G64480, AT5G65300, AT5G65860, AT5G66053, AT5G66060, AT5G66840, AT5G67020, ATA20,
ATB' GAMMA, ATGSTF13, AtIPCS3, ATMAP4K ALPHA1, ATP-PRT2, ATPD, ATRER1C1, ATXR6, AXS2, BAS, BGAL3, BGLU9, BON2, BSK7, BSK9, BTI3, BUBR1, CAK4, CCD7, CCP2, CDC48C, CESA1, CESA2, CEV1, ChlAKR,
CHX16, ckl4, CKS, CLC-D, CLE14, CLE43, CNI1, COL4, COR47, CPB, CPK15, CPK4, CRR21, CRSH, CSI1, CSTF77, CYCB2;4, CYCP4;3, CYP72A7, CYP96A5, DGR2, DHS1, DI21, DIC3, DPA4,
ECP63, emb1129, EMB1674, EMB2730, emb2742, EMB2771, EMB3135, ERD3, ERF11, ERF53, ETP1, EULS3, EXLA2, EXPA12, EXPB3, FAP3, FBS1, FBW2, Fes1C, FLA13, FRS2, FRS4, FRS9, GALS1, GATA11,
GATA6, GATL5, GAUT1, GC1, GDU4, GDU6, GG1, GH9A1, GH9B18, GH9B8, GIK, GLC, GLIP6, GolS3, GRX480, GSTU6, GTB1, GulLO1, HAC5, HDA9, HKL3, HPR3, HSFA3, HTB2, HVA22D,
HVA22E, IAA6, IMPA-7, IQD3, KEA4, KNAT3, LEA14, LEA4-5, LHCB6, LOX5, LRL3, LRS1, LSH2, LTI30, LTI78, LTO1, MAPKKK14, MCT2, MEF20, MES6, MGT4, MIR172b, MKK5, MORF1, MORF3,
MPK20, MRL7, MRLK, MRPL11, MSL3, MSR1, MSR2, MTHFR2, MTO3, MUR3, MYB102, MYB56, MYB97, NAGK, NDF5, NF-YB3, NFU4, NHL1, NKS1, NodGS, NP3, NPX1, NRAMP2, NRS/ER, NUDT6,
NUDX26, OEP16-1, OEP7, OFP12, OPR2, OVA5, P58IPK, PA200, PAO3, PAP25, PAPS3, PAT2, PBC2, PDC3, PDF1.5, PDIL1-5, PDV1, PERK14, PGPS2, PHS1, PLA-I{beta]2, PLP3a, PLP3b, POM1, PORB,
PP2-B15, PPa4, PRA1.B2, PRA1.B4, PRA1.G1, PRF5, PRMT11, PRP1, PRP39, PRP4, PTAC13, PUB18, PUB26, PUB45, PWP2, PYL7, QUA1, RAB18, RACK1C_AT, RAD23A, RALFL21, RALFL24, RAP2.6, RAS1, RCAR1,
RGF6, RHA1, RHA3B, RHM1, RHS12, RIBA2, RIE1, RKP, RLK902, ROPGEF11, RPE, RR10, RSH4, RWA2, SARA1A, SCL21, SCO3, SDE5, SDG38, SDH7, SEC15A, SGT1B, SHN2, SIEL, SIK1,
sks4, SKS6, SLAH1, SLK1, SNRK2.1, SNRK2.5, SOL1, SPDS3, SPL12, SPPL5, SQE6, SRF8, SUS2, SUT2, SUVR4, SWEET9, SWP, SYP61, TAF12, TBL2, TBL23, TBL41, TBL43, TCP17, TCP9,
TET2, Tic20-I, Tic20-II, TIM44-1, TLP-3, TOM22-I, TOP3A, TOR, TPI, TPPI, TPR3, TRP1, U2.2, U2AF35B, UBP7, UCC3, UDG4, VAB1, VPS46.2, WIP3, WOX13, WRKY8, XIB, XT2, XTH6,
XTH8, XXT5, YUC7

Regulon: RAP2.9 binding targets
Family: AP2EREBP
Product: uncharacterized protein
GEO sample: GSM1925076
